# mmu-miR-8117

Organism: Mus musculus
Source: DIANA-TarBase v9

Targets supported by HITS-CLIP (1):
Rbms1
